Compounds and their targets, Probes & Drugs
Organism: Homo sapiens
Each line gives the genes, then the name.

AMPC (biochemical pActivity 4.0); LMNA (biochemical pActivity 4.85) -> WAY-350930
AMPC (biochemical pActivity 4.0); MAPT (biochemical pActivity 4.45) -> PD229787
AMPC (biochemical pActivity 4.0); RAB9A (biochemical pActivity 6.0); NPC1 (biochemical pActivity 5.95) -> PD233883
AMPC (biochemical pActivity 4.0); RORC (biochemical pActivity 4.45) -> WAY-308134
AMPC (biochemical pActivity 4.0); RORC (biochemical pActivity 4.65) -> WAY-340333
AMPC (biochemical pActivity 4.0); SURA (biochemical pActivity 4.63) -> PD243750
AMPC (biochemical pActivity 4.0); TAAR1 (cellular pActivity 5.57) -> PD231062
AMPC (biochemical pActivity 4.0); TSHR (biochemical pActivity 5.5); FFP (biochemical pActivity 4.1) -> WAY-310600
AMPC (biochemical pActivity 4.02); BLA (inhibitor; covalent); OXA-58 (inhibitor; covalent) -> PD194057
AMPC (biochemical pActivity 4.05) -> ML099 Analog
AMPC (biochemical pActivity 4.05) -> ML161 Analog
AMPC (biochemical pActivity 4.05) -> WAY-335043
AMPC (biochemical pActivity 4.05) -> WAY-233656
AMPC (biochemical pActivity 4.05) -> WAY-386779
AMPC (biochemical pActivity 4.05) -> WAY-386328
AMPC (biochemical pActivity 4.05) -> WAY-311078
AMPC (biochemical pActivity 4.05) -> PD225728
AMPC (biochemical pActivity 4.05) -> PD227874
AMPC (biochemical pActivity 4.05) -> PD228983
AMPC (biochemical pActivity 4.05) -> PD231035
AMPC (biochemical pActivity 4.05) -> PD232441
AMPC (biochemical pActivity 4.05); ALDH1A1 (biochemical pActivity 4.4); RORC (biochemical pActivity 4.45) -> WAY-653532
AMPC (biochemical pActivity 4.05); ATM (biochemical pActivity 5.55) -> PD241201
AMPC (biochemical pActivity 4.05); IMPA1 (biochemical pActivity 8.0) -> PD232275
AMPC (biochemical pActivity 4.05); KRAS (biochemical pActivity 6.83) -> PD230717
AMPC (biochemical pActivity 4.05); LMNA (biochemical pActivity 7.1) -> PD228400
AMPC (biochemical pActivity 4.05); MAPK1 (biochemical pActivity 5.35) -> PD227270
AMPC (biochemical pActivity 4.05); MAPT (biochemical pActivity 4.75) -> PD228796
AMPC (biochemical pActivity 4.05); PDE1B (biochemical pActivity 5.26); TSHR (biochemical pActivity 4.7) -> AC1LDDOQ
AMPC (biochemical pActivity 4.05); PKM (biochemical pActivity 6.4) -> PD230813
AMPC (biochemical pActivity 4.05); REP (covalent) -> PD234873
AMPC (biochemical pActivity 4.05); RORC (biochemical pActivity 4.9); GAA (biochemical pActivity 4.45) -> PD233737
AMPC (biochemical pActivity 4.05); TP53 (biochemical pActivity 4.5); POLB (biochemical pActivity 4.75) -> WAY-300408
AMPC (biochemical pActivity 4.1) -> CL-393208
AMPC (biochemical pActivity 4.1) -> WAY-332025
AMPC (biochemical pActivity 4.1) -> PD234047
AMPC (biochemical pActivity 4.1); ALDH1A1 (biochemical pActivity 5.65) -> PD232605
AMPC (biochemical pActivity 4.1); NAHY (biochemical pActivity 5.07); PKD2L1 (agonist) -> MALIC ACID
AMPC (biochemical pActivity 4.1); TGR (biochemical pActivity 5.05) -> WAY-603625
AMPC (biochemical pActivity 4.15) -> TM6089
